Organism: Homo sapiens
Source: Enrichr library ARCHS4 TFs Coexp
Set type: genes whose expression correlates most with the named gene across public RNA-seq samples
Resource: http://amp.pharm.mssm.edu/archs4

Genes (299):
PSIP1, STK26, NUDT15, CIB2, LIN28A, RAD54B, IGF2BP3, EIF1AX, BEND3, NLN, CDC7, HELLS, TIMELESS, ZNF714, NAE1, COL16A1, RAB21, HMGA2, ARL5B, SINHCAF, GABRB3, SLC16A1, NKX1-2, BUB1, FBN3,
CHEK1, SRSF1, KDM1A, DEPDC1B, PODXL, CHAF1A, KLHL28, IPO5, ZNG1E, POGZ, SET, GPC4, MDK, BCAT1, G3BP2, TERF1, PLEKHA8, ATG9A, PHGDH, HSP90AB1, JADE1, HMMR, TUBB, ZIC2, HSD17B4,
SALL4, FEZF1, TCF7L1, ATAD2, LRRK1, SMARCA5, ROR1, ACVR2B, SEPHS1, ZFP42, RP11-520B13.8, MTA3, CCNB1IP1, SRP9, WDHD1, ZNF738, HIC2, CBX2, SFRP2, CCNG1, H2AZ1, PARP1, GINS1, XRCC5, SUMO1,
MAD2L1, CECR2, CDC25A, SIRT5, EPHA1, C13orf42, CCT2, SCAND3, ZNG1B, HES7, LARS1, SNRPF, ARMCX2, VRTN, NUCKS1, NLGN4X, LRRN1, POLR3G, DCP2, FCGR2A, PRPF40A, ANKRD18CP, HMGB3, RPL39L, CD84,
NR6A1, RRAS2, TRIM44, CCNL1, DLGAP5, HEATR1, USP9X, LSM5, MCM3, PSAT1, SERBP1, QSER1, FAM169A, NASP, ADAMTS19, JARID2, TMPO, ABHD12B, TENT5B, PHC1, PPAT, CRIPTO, PIMREG, NIPSNAP1, FZD7,
CEBPZ, SLC28A2, RFC4, SLC25A13, HSPD1, MSH2, FRAS1, SUPT16H, RP11-286N22.8, CXADR, TRIM71, GLDC, EXOSC1, SALL2, ZNF732, FLOT2, PAWR, KPNB1, POU5F1, KNOP1, RP11-255H23.2, DTWD2, NUDT21, ADSL, VASH2,
TTK, RCOR2, USP44, RASL11B, ANOS1, LAPTM4B, PTPRG, NPM1, ORC1, SFRP1, L1TD1, DNMT3B, MAPK6, RP11-240B13.2, DPPA4, SLCO1A2, HHLA1, TEAD2, IDH1, TSPAN6, BSND, PRDM14, HNRNPA2B1, PPP1CC, CCNA2,
CDC6, ZNF532, RCC2, BICC1, ATP5MC3, GJA1, TARS1, CNMD, MSH6, KLHL23, ZSCAN10, CBS, G2E3, GPR176, CD24, CNOT2, ADH5, NPM1P14, WDPCP, RAN, APELA, BUB1B, CYP2S1, RPL23AP82, ADCY6,
FOXD3, TDRP, G3BP1, NONO, RSRC2, CLDN6, ARCN1, ACAT2, MAD2L2, PAICS, LOC102724560, AK4, MAU2, CHML, PRTG, NUP54, CDYL, IGF2BP1, TCF23, SNX29, RBMX, ERICH3, UGP2, IL17RD, ZNF649,
LDHB, DESI2, ARID3B, HES3, CFAP20DC, CCT4, MIS18A, SAE1, GJC1, ZNG1C, DCPH1, SKIL, RBPMS2, MRS2, DNMT3A, SMARCC1, SNRPN, CSE1L, AKIRIN1, MORN4, TUNAR, SLC39A10, GULP1, POU2F1, TUBD1,
NUP205, ADGRL2, ZIC5, ZNG1A, RASL10B, PPIL1, CTBP2, XPO1, AASS, ZNF770, NCAPG, USP28, SSB, VRK1, RC3H1, NANOG, ARID5A, MCM4, HDAC2, DGKK, ZNG1F, WWC2, CRIPTO3, RPLP0P2, NDC1,
RBM12, TIMCC, HNRNPA1, ZIC3, CDON, DEPDC1, ZNF121, TMEM97, MYH10, GMNN, TRIM24, SKA3, HNRNPAB, PARPBP, TARDBP, SLC7A3, HNRNPC, SEMA6A, TXLNB, TET1, CENPU, PHC1P1, TMEM151B, PFAS

Gene list: LIN28B human tf ARCHS4 coexpression
